NCI-H2172
Homo sapiens, Harmonizome dataset Sanger Dependency Map Cancer Cell Line Proteomics

cell line derived from Non-Small Cell Lung Carcinoma Tumour (Cell Model Passports, SIDM00926)

Link: https://cellmodelpassports.sanger.ac.uk/passports/SIDM00926
Set type: cell line
Association: gene-cell line associations by differential expression of genes across cell lines
Measurement: protein expression by mass spectrometry

Higher abundance (96):
PRRC1, NUP98, HOXA10, NVL, BIN1, CDK13, PTS, NUP205, PRDX4, LOC105377329, LOC105373349, PRPF40A, MDC1, CEP295NL, RAB18, GLA, MTX1, TIMM50, RANBP2, G6PD, NUP188, CHD7, ECH1, CHMP1B, LONP1,
EPHX1, TXNRD1, NUP93, DNAJC11, ITPR1, LSS, ZBTB18, NUP155, MED29, CPS1, POFUT1, STX18, RBM15, ACOT13, SEH1L, MAN2C1, DDX41, SCFD1, PLD3, NUP54, CES1, RBM42, IQGAP2, DIAPH3, HSPA2,
NUP43, SRXN1, FUNDC2, LMAN2L, NUP88, P3H3, KTN1, OPA3, RHOB, ABCG2, LYRM4, ZFR, CDH10, CHD6, TIMM10, NSDHL, DLST, TOMM40, HTATIP2, BAG2, LOC105376797, FAM20B, IFT140, NFS1, NUP214,
COL14A1, PC, HSDL2, NUP153, NLN, MAD1L1, APOO, NUP107, HS2ST1, RAE1, SLC25A5, HSD17B10, LOC105377427, RAB3GAP2, LOC440792, TWNK, PDCD6, COL12A1, NUP133, ENDOG, SEC22B

Lower abundance (98):
ARID1B, EPB41L2, PNPO, GNAI2, NAT14, C9orf40, RAP2B, LPGAT1, KRT84, FKBP10, APPL1, ATP1A2, C12orf43, LOC100131158, BDH1, RBM5, MPV17, SMARCD2, NID1, DHRSX, LNPEP, AMIGO2, AKR1C1, PPP1R14B, LAMB1,
SBNO1, PDLIM4, STXBP2, LGALS3BP, CBR4, GEMIN4, MTG2, CHAF1A, NCAPH2, ZNF185, ANAPC4, TSLIG1, DBNL, GTF3C2, KRT72, OAS3, MPG, UPF3B, FBLN2, CDCA7L, TNNC2, RBSN, CETN2, TIMELESS, ADI1,
GTSE1, NUDT2, HJURP, TEX14, ADD1, LGMN, PYGL, APC2, TONSL, SIDT1, LOC646034, CD63, CCDC7, SLC6A6, RTCB, KDM5B, ZGPAT, SLC9A1, ACAP2, ABCD1, GIPC2, RPL22L1, DNAAF10, DTNA, MIER1,
SMS, ANAPC5, ARIH2, ARPP19, CIP2A, SCAND3, RAB43, CAMSAP2, GPATCH11, RPRD1A, BAIAP2, TSLIG3B, LRRC40, RBBP9, GTF2B, RHOA, GSKIP, AGAP3, ING1, CMAS, SS18, MORC4, OCIAD2
